# TAK1

Organism: Homo sapiens
Source: Harmonizome dataset Kinase Library Serine Threonine Kinome Atlas
Set type: kinase
Association: substrate-kinase associations from high-thorughput phosphoproteomics data
Measurement: protein phosphorylation by PSPA

mitogen-activated protein kinase kinase kinase 7. The protein encoded by this gene is a member of the serine/threonine protein kinase family. This kinase mediates the signaling transduction induced by TGF beta and morphogenetic protein (BMP), and controls a variety of cell functions including transcription regulation and apoptosis. In response to IL-1, this protein forms a kinase complex including TRAF6, MAP3K7P1/TAB1 and MAP3K7P2/TAB2; this complex is required for the activation of nuclear factor kappa B. This kinase can also activate MAPK8/JNK, MAP2K4/MKK4, and thus plays a role in the cell response to environmental stresses. Four alternatively spliced transcript variants encoding distinct isoforms have been reported. [provided by RefSeq, Jul 2008] (NCBI Entrez Gene Database, 6885)

Genes (100):
EPS8 PKP1 EPS8L1 EPS8L2 TENT5D PALM2AKAP2 SLC6A3 ENAH SRI NEO1 ERBB2 C11orf52 UTP15 NRAS BIRC5 RET CCDC85C CTNNB1 MSN HNRNPA1L2 CDC42 TTN LRCH1 LRCH2 AHNAK
SNRPC ARHGAP18 RAI14 FRMD4B VDAC3 VDAC2 VDAC1 MYH2 MYH1 DIP2A DIP2B SOCS6 CEP135 MTMR10 FRAS1 RDX PARK7 PAK6 FCGR2A S1PR1 PLEKHA5 MYH13 PCBP1 STK26 DIP2C
PTPN14 RASGRP3 DOCK10 RPL4 DKC1 STK11 HDAC5 SRCAP PNP RFX7 INSR AP2B1 DENND1A RICTOR FCER1G RASA1 EZR TPD52L2 AGMO SCN1A HNRNPA3 HNRNPA1 PLD2 RELA BANK1
PAG1 ATG4B ZAP70 RAC2 RAC3 RAC1 RAPH1 CDK12 CDK13 SLC44A2 ATF4 CBL MAP3K7 CD226 CARD9 JUP PUM2 REEP3 SYNRG TTF1 HRAS KIF14 PSEN1 MAP4K2 PLPP1
